Organism: Homo sapiens
Source: Harmonizome dataset Biocarta Pathways
Set type: pathway
Association: protein-pathway associations from curated pathways
Measurement: association by literature curation

Genes (23):
BCR, CD79A, CD79B, CDKN1B, CDKN2A, CTCF, MDM2, MTOR, MYC, PIK3CA, PIK3R1, PPP2R5D, PTEN, RPS6KB1, SMAD1, SMAD4, SMAD5, SMAD6, TGFB1, TGFB2, TGFB3, TGFBR1, TGFBR2

Set: ctcf: first multivalent nuclear factor
Link: http://cgap.nci.nih.gov/Pathways/BioCarta/h_ctcfPathway
